Organism: Canis lupus familiaris
Source: Gene Ontology annotations
Aspect: biological process
Evidence codes: IEA electronic annotation

Genes annotated directly (2):
- SIX4 (SIX homeobox 4): involved in, IEA
- NRP2 (neuropilin 2): involved in, IEA

GO term: trigeminal ganglion development
The process whose specific outcome is the progression of a trigeminal ganglion over time, from its formation to the mature structure.
Identifier: GO:0061551
Parent terms: is a cranial ganglion development
